microRNA set: IL17RD
Species: Homo sapiens
Database: miEAA, miRTarBase mature

microRNAs (10):
- hsa-miR-6877-3p
- hsa-miR-4279
- hsa-miR-193b-3p
- hsa-miR-4722-3p
- hsa-miR-1976
- hsa-miR-6819-3p
- hsa-miR-335-5p
- hsa-miR-6747-3p
- hsa-miR-6727-3p
- hsa-miR-498-5p
